# JUN kinase activity (GO:0004705)

Organism: Mus musculus
Source: miEAA, GO Annotations indirect mature

microRNAs (8):
mmu-miR-1955-3p, mmu-miR-203-3p, mmu-miR-136-5p, mmu-miR-26a-5p, mmu-miR-223-3p, mmu-miR-143-3p, mmu-miR-3572-3p, mmu-miR-149-5p
